Set: PRKDC (part 1 of 2)
Species: Homo sapiens
Database: Harmonizome dataset Pathway Commons Protein-Protein Interactions
Description: protein kinase, DNA-activated, catalytic polypeptide. This gene encodes the catalytic subunit of the DNA-dependent protein kinase (DNA-PK). It functions with the Ku70/Ku80 heterodimer protein in DNA double strand break repair and recombination. The protein encoded is a member of the PI3/PI4-kinase family.[provided by RefSeq, Jul 2010] (NCBI Entrez Gene Database, 5591)
Link: http://www.ncbi.nlm.nih.gov/gene/5591
Set type: interacting protein
Association: protein-protein associations from low-throughput or high-throughput protein-protein interaction data
Measurement: association by data aggregation

Genes (3593):
A1CF, AAK1, AAMP, AARD, AARS1, AASS, ABAT, ABCB7, ABCD1, ABCD3, ABCE1, ABCF1, ABCF3, ABHD12, ABI1, ABL1, ABL2, ABLIM1, ABLIM3, ABR, ABT1, ACAA1, ACACA, ACAD11, ACAD9,
ACADM, ACADS, ACAP2, ACAT1, ACIN1, ACLY, ACO2, ACOT11, ACOT8, ACOT9, ACOX1, ACOX3, ACP1, ACSF2, ACSL1, ACSL3, ACSL4, ACSM3, ACSS2, ACTA2, ACTB, ACTBL2, ACTC1, ACTG1, ACTG2,
ACTL6A, ACTN1, ACTN2, ACTN3, ACTN4, ACTR1A, ACTR2, ACTR3, ACVR1, ACVR1B, ACVR2A, ACVR2B, ADAM10, ADAM28, ADAMTSL4, ADCK1, ADCY8, ADD1, ADD3, ADGRF5, ADK, ADNP, ADRB2, ADRM1, ADSL,
AFDN, AFF4, AFG2A, AFG2B, AFG3L2, AGBL1, AGK, AGL, AGO1, AGO2, AGO3, AGPAT5, AGPS, AGR2, AGRN, AHCTF1, AHCY, AHNAK, AHRR, AHSA1, AICDA, AIDA, AIFM1, AIMP1, AIMP2,
AIRE, AK2, AKAP1, AKAP8, AKAP8L, AKAP9, AKR7A2, AKT1, AKT1S1, AKT2, ALAD, ALB, ALDH18A1, ALDH1B1, ALDH1L2, ALDH2, ALDH3A2, ALDH7A1, ALDH9A1, ALDOA, ALDOC, ALG1, ALKBH2, ALKBH5, ALKBH7,
ALPI, ALPK3, ALYREF, AMBRA1, AMPD1, ANAPC1, ANAPC2, ANAPC5, ANAPC7, ANGPT2, ANK2, ANKAR, ANKFY1, ANKHD1, ANKRD11, ANKRD17, ANKRD18A, ANKRD28, ANKRD30B, ANKRD44, ANKRD52, ANLN, ANP32A, ANP32B, ANPEP,
ANXA1, ANXA11, ANXA2, ANXA3, ANXA4, ANXA5, ANXA6, ANXA7, ANXA9, AP1B1, AP1G1, AP1M2, AP1S1, AP2A1, AP2A2, AP2B1, AP2M1, AP2S1, AP3B1, AP3D1, AP3M1, AP3S1, APBB1IP, APEH, APEX1,
API5, APLF, APMAP, APOA2, APOB, APOBEC3B, APOBEC3C, APOE, APPL2, APRT, APTX, AQR, AR, ARAF, ARAP1, ARAP3, ARCN1, ARF1, ARF4, ARF5, ARF6, ARFGEF1, ARFGEF2, ARFIP1, ARFRP1,
ARG1, ARGLU1, ARHGAP1, ARHGAP17, ARHGAP18, ARHGAP35, ARHGAP4, ARHGAP8, ARHGDIB, ARHGEF1, ARHGEF10L, ARHGEF2, ARHGEF26, ARHGEF6, ARHGEF7, ARID1A, ARID3A, ARID3B, ARL1, ARL15, ARL2, ARL5A, ARL6IP1, ARL8A, ARL8B,
ARPC1A, ARPC2, ARPC3, ARPC4, ARPC5, ARRB1, ARSB, ASAH1, ASB2, ASB5, ASCC2, ASCC3, ASF1A, ASF1B, ASNS, ASPH, ASPSCR1, ASS1, ATAD1, ATAD2, ATAD3A, ATAD3B, ATAD3C, ATE1, ATF2,
ATG13, ATG14, ATG16L1, ATG2A, ATG2B, ATG3, ATG4A, ATG4B, ATG4C, ATG5, ATG7, ATIC, ATL3, ATM, ATP1A1, ATP1A2, ATP1A3, ATP1A4, ATP1B3, ATP2A1, ATP2A2, ATP2A3, ATP2B1, ATP2B2, ATP2B3,
ATP2B4, ATP4A, ATP5F1A, ATP5F1B, ATP5F1C, ATP5F1D, ATP5ME, ATP5MF, ATP5MG, ATP5MK, ATP5PB, ATP5PD, ATP5PF, ATP5PO, ATP6V0C, ATP6V0D1, ATP6V1A, ATP6V1B2, ATP6V1C1, ATP6V1C2, ATP6V1D, ATP6V1E1, ATP6V1G1, ATP6V1G2, ATP6V1H,
ATP9A, ATR, ATRIP, ATRX, ATXN10, ATXN2L, AUH, AUP1, AURKA, AURKB, AXIN1, AZGP1, AZI2, AZU1, B3GNT1, BABAM1, BABAM2, BAG2, BAG3, BAG4, BAG6, BAIAP2, BAIAP2L1, BANF1, BAX,
BAZ1A, BAZ1B, BCAP29, BCAP31, BCAS2, BCCIP, BCKDHA, BCL2L2-PABPN1, BCL7C, BCLAF1, BCR, BDH1, BECN1, BEND5, BET1, BICD1, BID, BIN1, BIRC5, BLK, BLM, BLOC1S1, BLOC1S2, BLOC1S4, BLOC1S5,
BLOC1S6, BLVRB, BLZF1, BMI1, BMP2K, BMPR1A, BMS1, BNIP1, BOLA2, BPIFC, BPNT1, BRAF, BRCA1, BRD2, BRD3, BRD4, BRD7, BRD8, BRI3BP, BRIX1, BRMS1, BSG, BTAF1, BTK, BUB1,
BUB1B, BUB3, BUD23, BUD31, BYSL, BZW1, BZW2, C11ORF48, C11orf58, C18orf32, C19orf53, C1D, C1QBP, C2CD5, C3, C8orf33, CAB39, CACYBP, CAD, CADPS2, CALB1, CALCOCO2, CALD1, CALM1, CALML5,
CALR, CALU, CAMK1D, CAMK2A, CAMK2B, CAMK2D, CAMK2G, CAMKK2, CAMSAP3, CAND1, CANX, CAP1, CAPG, CAPN1, CAPN2, CAPNS1, CAPRIN1, CAPZA1, CAPZA2, CAPZB, CARD10, CARD9, CARM1, CARS1, CASK,
CASP10, CASP2, CASP3, CAT, CAVIN1, CAVIN3, CBL, CBLB, CBR1, CBR3, CBS, CBX1, CBX3, CBX5, CCAR1, CCDC106, CCDC124, CCDC22, CCDC47, CCDC50, CCDC59, CCDC85C, CCDC86, CCDC88C, CCDC9,
CCM2L, CCN1, CCNB1, CCNC, CCND1, CCNH, CCNT1, CCT2, CCT3, CCT4, CCT5, CCT6A, CCT7, CCT8, CD2AP, CD44, CD46, CD59, CD63, CD9, CDC16, CDC20, CDC23, CDC27, CDC37,
CDC42, CDC42BPA, CDC42BPB, CDC42BPG, CDC42EP1, CDC42SE2, CDC5L, CDC73, CDCP1, CDH1, CDIPT, CDK1, CDK11A, CDK12, CDK19, CDK2, CDK2AP1, CDK3, CDK4, CDK5, CDK7, CDK9, CDKN2A, CDKN2AIP, CDSN,
CEBPZ, CELF1, CELF2, CENPA, CENPV, CEP290, CEP57, CEPT1, CERS1, CERS2, CES2, CFAP410, CFL1, CFL2, CFTR, CGGBP1, CGN, CHAF1A, CHAF1B, CHAMP1, CHCHD1, CHCHD3, CHCHD6, CHD1L, CHD3,
CHD4, CHD5, CHD6, CHD7, CHD8, CHEK1, CHEK2, CHERP, CHI3L1, CHLSN, CHM, CHMP1A, CHMP1B, CHMP2A, CHMP4B, CHMP5, CHMP6, CHP1, CHTF18, CHTOP, CHUK, CIB1, CIP2A, CIRBP, CISD2,
CIZ1, CKAP4, CKAP5, CKB, CKM, CKMT1A, CLASP1, CLASP2, CLCA1, CLCC1, CLCF1, CLCN7, CLGN, CLIC1, CLINT1, CLK1, CLN3, CLN5, CLN6, CLP1, CLPB, CLPP, CLPTM1, CLPX, CLTA,
CLTC, CLTCL1, CMAS, CMSS1, CMYA5, CNBP, CNDP2, CNN1, CNN2, CNN3, CNNM3, CNOT1, CNOT10, CNOT11, CNOT12, CNOT3, CNP, CNPY3, CNTNAP2, COA5, COA6, COASY, COBLL1, COG1, COG3,
COG4, COG5, COG6, COL17A1, COL8A1, COLGALT1, COMMD3, COMMD5, COMT, COPA, COPB1, COPB2, COPE, COPG1, COPG2, COPS2, COPS3, COPS4, COPS5, COPS6, COPS7A, COPS7B, COPS8, COPZ1, COQ8A,
CORO1B, CORO1C, CORO7, COX15, COX17, COX4I1, COX5A, COX6C, COXFA4, CPAP, CPLX1, CPNE1, CPNE3, CPS1, CPSF1, CPSF2, CPSF3, CPSF4, CPSF6, CPSF7, CPT1A, CPT2, CRCP, CRISPLD2, CRKL,
CRYBG1, CS, CSDE1, CSE1L, CSK, CSNK1A1, CSNK1A1L, CSNK1D, CSNK1E, CSNK1G1, CSNK1G2, CSNK1G3, CSNK2A1, CSNK2A2, CSNK2B, CST4, CSTA, CSTB, CSTF1, CSTF2, CSTF3, CTCF, CTDP1, CTNNA1, CTNNB1,
CTNND1, CTPS1, CTPS2, CTSA, CTSD, CTSG, CTSH, CTTN, CUL1, CUL2, CUL3, CUL4A, CUL4B, CUL5, CUL9, CUX1, CWC15, CWC27, CWF19L1, CWF19L2, CYB5B, CYB5R1, CYB5R3, CYC1, CYCS,
CYFIP1, CYFIP2, CYP2C8, CYP4Z2P, CYP51A1, CYRIA, CYRIB, DAD1, DAGLB, DAP3, DAPK3, DARS1, DARS2, DAZAP1, DBN1, DBR1, DCAF1, DCAF11, DCAF17, DCAF5, DCD, DCK, DCLK3, DCLRE1C, DCPH1,
DCTN1, DCTN2, DCTN3, DCTPP1, DCXR, DDA1, DDAH1, DDB1, DDB2, DDOST, DDR1, DDRGK1, DDX1, DDX17, DDX18, DDX19A, DDX19B, DDX20, DDX21, DDX23, DDX24, DDX27, DDX28, DDX39A, DDX39B,
DDX3X, DDX3Y, DDX41, DDX42, DDX46, DDX47, DDX5, DDX50, DDX52, DDX54, DDX55, DDX56, DDX6, DECR1, DECR2, DEK, DENND3, DEPDC7, DGAT2L7P, DGKK, DGKQ, DHCR24, DHCR7, DHRS2, DHRS7,
DHRS7B, DHX15, DHX16, DHX29, DHX30, DHX33, DHX36, DHX38, DHX57, DHX8, DHX9, DIAPH1, DIAPH3, DICER1, DIDO1, DIMT1, DIS3, DIS3L2, DKC1, DLAT, DLD, DLGAP4, DLST, DMAP1, DNAAF4,
DNAAF5, DNAH1, DNAH2, DNAJA1, DNAJA2, DNAJA3, DNAJA4, DNAJB1, DNAJB11, DNAJB12, DNAJB2, DNAJB6, DNAJC10, DNAJC11, DNAJC13, DNAJC7, DNAJC9, DNM1, DNM1L, DNM2, DNM3, DNMBP, DNMT1, DNTTIP1, DNTTIP2,
DOCK1, DOCK2, DOCK5, DOCK6, DOCK7, DOCK8, DOK1, DOK2, DOK7, DOP1B, DPF2, DPM1, DPY30, DPYSL2, DR1, DRAP1, DRC4, DRG1, DSC1, DSC2, DSG1, DSG4, DSP, DST, DSTN,
DTD1, DTNBP1, DTYMK, DUS3L, DUSP3, DUT, DYNC1H1, DYNC1I2, DYNC1LI1, DYNC1LI2, DYNLL1, DYNLRB1, DYRK1A, DZIP3, E2F1, E2F3, E4F1, EBNA1BP2, ECH1, ECHS1, ECPAS, ECSIT, ECT2, EDC4, EEA1,
EED, EEF1A1, EEF1A2, EEF1B2, EEF1D, EEF1E1, EEF1G, EEF2, EEFSEC, EFHD2, EFTUD2, EGFR, EHD1, EHD4, EHHADH, EHMT1, EIF2AK1, EIF2AK2, EIF2AK4, EIF2B1, EIF2B2, EIF2B3, EIF2B4, EIF2B5, EIF2D,
EIF2S1, EIF2S2, EIF2S3, EIF3A, EIF3B, EIF3C, EIF3D, EIF3E, EIF3F, EIF3G, EIF3H, EIF3I, EIF3J, EIF3K, EIF3L, EIF3M, EIF4A1, EIF4A2, EIF4A3, EIF4B, EIF4E, EIF4EBP1, EIF4ENIF1, EIF4G1, EIF4G2,
EIF4G3, EIF4H, EIF5A, EIF5A2, EIF5B, EIF6, ELAVL1, ELF1, ELF2, ELMO1, ELMO2, ELMO3, ELOB, ELOC, ELP1, EMD, EMG1, EML4, ENAH, ENO1, ENO2, ENO3, ENOX2, EP300, EP400,
EPB41, EPB41L1, EPB41L2, EPB41L3, EPB41L5, EPCAM, EPDR1, EPHA2, EPHA5, EPHA7, EPHB1, EPHB2, EPHB3, EPHB4, EPHX1, EPN1, EPPK1, EPRS1, EPS15, EPS15L1, EPS8, EPS8L2, EPS8L3, ERAL1, ERBB3,
ERBB4, ERBIN, ERC2, ERCC1, ERCC3, ERCC6L, ERG, ERGIC1, ERGIC2, ERGIC3, ERH, ERI1, ERLIN1, ERLIN2, ERP44, ESD, ESF1, ESR1, ESR2, ESYT1, ESYT2, ETF1, ETFA, ETS1, ETV1,
ETV5, ETV6, EWSR1, EXO1, EXOC1, EXOC2, EXOC3, EXOC4, EXOC5, EXOC6, EXOC7, EXOC8, EXOSC1, EXOSC10, EXOSC2, EXOSC3, EXOSC4, EXOSC5, EXOSC6, EXOSC7, EXOSC8, EXOSC9, EXPH5, EZR, F7,
F8, FAF1, FAF2, FAM120A, FAM162A, FAM186B, FAM91A1, FANCD2, FANCI, FAR1, FARP1, FARSB, FASN, FASTKD2, FAU, FBL, FBXO2, FBXO22, FBXO6, FBXW11, FBXW7, FBXW8, FCHO2, FCSK, FDFT1,
FEN1, FER, FERMT1, FERMT2, FERMT3, FES, FGD3, FGD4, FGFBP1, FGFR1, FGR, FH, FHOD1, FIG4, FIP1L1, FIS1, FKBP1A, FKBP4, FKBP8, FLCN, FLG, FLG2, FLII, FLNA, FLNB,
FLNC, FLOT1, FMR1, FN1, FNBP1L, FNIP1, FNTA, FNTB, FOXK1, FOXK2, FOXO3, FRK, FRMPD3, FRYL, FSCN1, FTO, FTSJ3, FUBP1, FUBP3, FUS, FXR1, FYCO1, FYN, FYTTD1, G3BP1,
G3BP2, G6PD, GAA, GABARAP, GABARAPL1, GABARAPL2, GADD45GIP1, GAK, GALC, GALK1, GANAB, GAPDH, GAPVD1, GAR1, GARS1, GART, GATAD2A, GATAD2B, GBA1, GBF1, GCDH, GCFC2, GCN1, GDF15, GDI1,
GDI2, GDPD1, GEMIN2, GEMIN4, GEMIN5, GEMIN6, GET3, GFAP, GFPT1, GFPT2, GGH, GID8, GIGYF1, GIGYF2, GIMAP5, GLA, GLMN, GLO1, GLRX3, GLUD1, GLYR1, GM2A, GMDS, GMFB, GMPPA,
GMPS, GNA11, GNA12, GNA13, GNA14, GNAI1, GNAI2, GNAI3, GNAL, GNAO1, GNAQ, GNAS, GNAT3, GNB1, GNB1L, GNB2, GNB3, GNB4, GNE, GNL2, GNL3, GNPAT, GOLGA2, GOLGA3, GOLGA4,
GOLGA7, GOLGB1, GOLIM4, GOLPH3, GOLPH3L, GOLT1B, GOPC, GOSR1, GOSR2, GOT1, GP1BB, GPA33, GPAM, GPAT4, GPATCH4, GPC4, GPC6, GPD2, GPI, GPKOW, GPN1, GPRC5A, GPS2, GRAMD1A, GRB10,
GRB2, GRB7, GRIPAP1, GRK2, GRK3, GRK5, GRN, GRSF1, GRTP1, GRWD1, GSDME, GSK3A, GSK3B, GSN, GSPT1, GSTK1, GSTM1, GSTM3, GSTP1, GTF2B, GTF2E1, GTF2E2, GTF2I, GTF3C1, GTF3C2,
GTF3C3, GTF3C4, GTF3C5, GTF3C6, GTPBP1, GTPBP10, GTPBP2, GTPBP4, GUCY2F, GUF1, GUK1, GULP1, GVINP1, GYG1, GYS1, GZMB, H1-0, H1-1, H1-10, H1-2, H1-3, H1-4, H1-5, H2AC19, H2AC4,
H2AC6, H2AC7, H2AX, H2AZ2, H2BC1, H2BC12, H2BC13, H2BC17, H2BC21, H2BC5, H2BC7, H2BC9, H3-3A, H3-4, H3C2, H4C6, HACD3, HACL2, HADHA, HADHB, HARS1, HARS2, HASPIN, HAT1, HAUS1,
HAUS3, HAUS5, HAUS7, HAX1, HBA2, HBE1, HBG1, HBG2, HBS1L, HBZ, HCFC1, HCFC2, HCK, HCLS1, HDAC1, HDAC11, HDAC2, HDAC3, HDAC5, HDAC6, HDAC9, HDGF, HDHD5, HDLBP, HEATR1,
HEATR3, HEATR4, HEBP1, HEBP2, HECTD1, HELLS, HERC2, HEXIM1, HEXIM2, HGS, HHIP, HIC2, HIGD1A, HIP1, HIP1R, HIPK1, HIRA, HIRIP3, HJURP, HK1, HK2, HKDC1, HLA-A, HLA-B, HLA-C,
HLTF, HM13, HMGA1, HMGA2, HMGB1, HMGB2, HMGB3, HMGCS2, HNF1A, HNF4A, HNRNPA0, HNRNPA1, HNRNPA1L2, HNRNPA2B1, HNRNPA3, HNRNPAB, HNRNPC, HNRNPCL1, HNRNPD, HNRNPDL, HNRNPF, HNRNPH1, HNRNPH2, HNRNPH3, HNRNPK,
HNRNPL, HNRNPLL, HNRNPM, HNRNPR, HNRNPU, HNRNPUL1, HNRNPUL2, HOOK1, HOOK2, HOXB7, HOXC4, HP1BP3, HPRT1, HPSE, HR, HRNR, HS2ST1, HSCB, HSD17B10, HSD17B12, HSD17B4, HSD17B8, HSDL2, HSF1, HSP90AA1,
HSP90AA2P, HSP90AA4P, HSP90AB1, HSP90AB2P, HSP90AB4P, HSP90B1, HSPA12A, HSPA1B, HSPA1L, HSPA2, HSPA4, HSPA4L, HSPA5, HSPA6, HSPA7, HSPA8, HSPA9, HSPB1, HSPBP1, HSPD1, HSPE1, HSPH1, HTATSF1, HTRA1, HTT,
HUWE1, HYOU1, IARS1, IARS2, ICAM2, IDH1, IDH2, IDH3A, IDH3B, IDH3G, IDS, IFI16, IFIH1, IFIT1, IFIT3, IFRD1, IGBP1, IGF1R, IGF2BP1, IGF2BP2, IGF2BP3, IGF2R, IGFBP3, IGHG1, IGHG2,
IGHM, IGKV1-5, IK, IKBIP, IKBKB, IKBKE, IKBKG, IKZF1, ILF2, ILF3, ILK, ILKAP, IMMT, IMP3, IMPA1, IMPDH2, INO80, INPP4B, INPPL1, INSR, INTS1, INTS10, INTS12, INTS13, INTS14,
INTS15, INTS3, INTS5, INTS6, INTS8, IPCEF1, IPO13, IPO4, IPO5, IPO7, IPO8, IPO9, IQCB1, IQGAP1, IQGAP2, IQGAP3, IQSEC1, IRAK1, IRF3, IRF9, IRGQ, IRS4, IST1, ITGA11, ITGA2,
ITGA3, ITGA4, ITGA5, ITGA6, ITGAV, ITGB1, ITGB2, ITGB4, ITGB5, ITPK1, ITPR3, ITSN2, IWS1, JAK1, JAK2, JUN, JUP, KANSL1, KARS1, KAT2A, KAT2B, KAT5, KAT8, KATNAL2, KBTBD6,
KCNAB1, KCNAB2, KCNH2, KCTD12, KDELR2, KDM1A, KEAP1, KHDRBS1, KHSRP, KIDINS220, KIF11, KIF1A, KIF20B, KIF21A, KIF27, KIF2A, KIF2C, KIF4A, KIF5A, KIF5B, KIF5C, KIFBP, KIFC1, KIT, KLB,
KLC1, KLC2, KLC4, KLF16, KLHDC2, KLHL12, KMT2D, KNL1, KNTC1, KPNA1, KPNA2, KPNA4, KPNB1, KRAS, KRI1, KRT1, KRT10, KRT13, KRT14, KRT15, KRT16, KRT17, KRT18, KRT19, KRT2,
KRT24, KRT27, KRT3, KRT31, KRT33B, KRT35, KRT4, KRT5, KRT6A, KRT6B, KRT6C, KRT7, KRT71, KRT73, KRT75, KRT76, KRT77, KRT78, KRT8, KRT80, KRT82, KRT85, KRT9, KRTCAP2, KTI12,
KTN1, KYAT3, KYNU, L3MBTL3, LACTB, LAD1, LAGE3, LAMA5, LAMB2, LAMP1, LAMP2, LAMTOR3, LANCL1, LAP3, LARP1, LARP1B, LARP4, LARP4B, LARS1, LAS1L, LASP1, LBR, LCP1, LDHA, LDHAL6A,
LDHB, LDLRAP1, LEMD3, LENG9, LETM1, LETM2, LGALS1, LGALS3BP, LGALS4, LGALS7B, LGMN, LGR4, LGR5, LIG3, LIG4, LIMA1, LIMK1, LIMK2, LIMS1, LIMS2, LIN28B, LIN7A, LIN7C, LLGL1, LLGL2,
LMAN1, LMAN2, LMBR1, LMNA, LMNB1, LMNB2, LMO7, LONP1, LOX, LPCAT1, LPCAT2, LRBA, LRCH4, LRIF1, LRP10, LRPPRC, LRRC1, LRRC15, LRRC40, LRRC47, LRRC59, LRRC8C, LRRFIP1, LRRFIP2, LRRK2,
LRWD1, LSG1, LSM1, LSM12, LSM14A, LSM14B, LSM2, LSM3, LSM4, LSM6, LSM7, LTA4H, LTN1, LTV1, LUC7L, LUC7L2, LUC7L3, LUZP1, LUZP2, LYAR, LYN, LYPLA1, LYPLA2, LYPLAL1, LYZ,
LZTR1, M6PR, MACF1, MACROD1, MACROH2A1, MAD1L1, MAD2L1, MAG, MAGED1, MAGED2, MAGEE2, MAGT1, MAIP1, MAP1A, MAP1B, MAP1LC3A, MAP1LC3B, MAP1S, MAP2K1, MAP2K2, MAP2K3, MAP2K4, MAP2K7, MAP3K11, MAP3K15,
MAP3K2, MAP3K3, MAP3K4, MAP3K5, MAP3K6, MAP4, MAP4K2, MAP4K4, MAP4K5, MAP7, MAP7D1, MAPK1, MAPK10, MAPK13, MAPK14, MAPK15, MAPK3, MAPK6, MAPK7, MAPK8, MAPK8IP3, MAPK9, MAPKAP1, MAPKAPK2, MAPKAPK3,
MAPRE1, MARCKS, MARCKSL1, MARK1, MARK2, MARK3, MARK4, MARS1, MAST3, MAT2A, MATR3, MAX, MAZ, MBD3, MBNL1, MBP, MCAM, MCCC2, MCM2, MCM3, MCM4, MCM5, MCM6, MCM7, MDC1,
MDH1, MDH2, MDM2, MDN1, ME2, MED1, MED12, MED12L, MED13, MED13L, MED14, MED15, MED16, MED17, MED20, MED23, MED24, MED25, MED26, MED27, MED29, MED4, MED8, MED9, MELK,
MEMO1, MET, METTL1, METTL13, METTL17, MGME1, MGMT, MICOS13, MICU1, MICU2, MIDEAS, MIF, MINPP1, MKI67, MKNK1, MLEC, MLF2, MLH1, MLKL, MLLT1, MLLT11, MMP2, MMS19, MNAT1, MNDA,
MOB1B, MOGS, MON2, MORF4L1, MORF4L2, MOSPD2, MOV10, MPG, MPHOSPH10, MPO, MPP2, MPRIP, MRE11, MRM1, MROH1, MRPL11, MRPL12, MRPL15, MRPL16, MRPL18, MRPL19, MRPL40, MRPL41, MRPL43, MRPL44
